Organism: Sus scrofa
Source: Gene Ontology annotations
Aspect: biological process
Evidence codes: IEA electronic annotation; ISS sequence or structural similarity

Genes annotated directly (2):
- INHA (inhibin subunit alpha): involved in, IEA
- INHBA (inhibin subunit beta A): involved in, ISS; IEA

Further genes annotated to more specific terms (1):
INHBB

GO term: regulation of follicle-stimulating hormone secretion
Any process that modulates the frequency, rate or extent of the regulated release of follicle-stimulating hormone.
Identifier: GO:0046880
Synonyms: regulation of follicle stimulating hormone secretion; regulation of FSH secretion
Parent terms: is a regulation of gonadotropin secretion
Regulates: regulates follicle-stimulating hormone secretion
Child terms with annotated genes: positive regulation of follicle-stimulating hormone secretion (1); negative regulation of follicle-stimulating hormone secretion (1)
